Organism: Homo sapiens
Source: DGIdb

Targets (5):
- CD80 (CD80 molecule): NCI
- EPCAM (epithelial cell adhesion molecule): NCI
- IL7 (interleukin 7): NCI
- MAGEA3 (MAGE family member A3): NCI
- TP53 (tumor protein p53): NCI

Compound: DNA VACCINE
